Motor Cortex-cluster-THEMIS+ TNFAIP6+ Layer 5-6 Glutamatergic Neuron
Homo sapiens, Enrichr library Azimuth 2023

Set type: marker genes of a cell type
Resource: https://azimuth.hubmapconsortium.org/

Genes (9):
- KCTD16 (potassium channel tetramerization domain containing 16)
- RXFP1 (relaxin family peptide receptor 1)
- MKX (mohawk homeobox)
- SPOCK1 (SPARC (osteonectin), cwcv and kazal like domains proteoglycan 1)
- TSHZ2 (teashirt zinc finger homeobox 2)
- CDH12 (cadherin 12)
- TNFAIP6 (TNF alpha induced protein 6)
- HS3ST2 (heparan sulfate-glucosamine 3-sulfotransferase 2)
- CDH9 (cadherin 9)
